# Breast_Creighton09_90genes

Organism: Homo sapiens
Source: GeneSigDB
Tissue: Breast
Study organism: Human
Platform: affy_U133A
Source paper: PMID 18425577, TableS3b1

Additional File 3b. The complete list of genes in the ER+/PR+ and ER?/PR? signatures ER+PR+_signature_up; if number in van't Veer 70-gene signature column is greater than zero  correlated with poor prognosis; if less than zero  correlated with good prognosis.

Genes (82):
ABCD3, ADGRB2, APBB2, ARHGEF15, BDH2, BTD, BTF3, BTG2, C14orf132, C1QTNF3, CACNA1D, CAST, CFAP69, CIRBP, CLDN5, COL16A1, CRY2, CSAD, CTDSPL, CX3CR1, CYBRD1, DNALI1, DYNC2H1, DYNLT3, EIF4EBP3,
ERCC1, EVA1B, FAM110B, FAM13B, FCER1A, FGF18, FOS, HCFC1R1, HPN, IL6ST, KCND3, KCNE4, LAMA2, LAMB2, LAMP5, LEPR, LRRC17, LZTFL1, MAOA, MAPT, ME3, MEIS3P2, MST1, NAV3, NDUFS4,
NME5, NOVA1, PDGFD, PGR, PNPLA4, PTGER3, QDPR, RAI2, RP11-428C6.1, RPL22, RPS27L, SALL2, SCUBE2, SERPINA3, SGCD, SNRNP70, SNX1, SPARCL1, SPATA6, SYBU, TBX3, TGFB3, TGFBR3, VSTM4, WDR19,
ZBTB20, ZC3H14, ZNF135, ZNF177, ZNF415, ZSCAN18, ZSCAN26
